septation initiation signaling
Nakaseomyces glabratus CBS 138, Gene Ontology annotations

The series of molecular signals, mediated by the small GTPase Ras, that results in the initiation of contraction of the contractile ring, at the beginning of cytokinesis and cell division by septum formation. The pathway coordinates chromosome segregation with mitotic exit and cytokinesis.

Identifier: GO:0031028
Synonyms: septation initiation network; septation initiation signalling; SIN
Parent terms: is a small GTPase-mediated signal transduction
Aspect: biological process
Evidence codes: IEA electronic annotation

Genes annotated directly (3):
- CAGL0G03047g: acts upstream of or within, IEA
- TEM1 (Ras family GTPase TEM1): acts upstream of or within, IEA
- CAGL0H01639g: acts upstream of or within, IEA
